Organism: Danio rerio
Source: Gene Ontology annotations
Aspect: biological process
Evidence codes: IEA electronic annotation

Genes annotated directly (2):
- dusp22b (dual specificity phosphatase 22b): involved in, IEA
- dusp22a (dual specificity phosphatase 22a): involved in, IEA

GO term: negative regulation of T cell receptor signaling pathway
Any process that stops, prevents, or reduces the frequency, rate or extent of signaling pathways initiated by the cross-linking of an antigen receptor on a T cell.
Identifier: GO:0050860
Synonyms: down regulation of T cell receptor signaling pathway; down-regulation of T cell receptor signaling pathway; downregulation of T cell receptor signaling pathway; negative regulation of T cell receptor signalling pathway; negative regulation of T lymphocyte receptor signaling pathway; negative regulation of T lymphocyte receptor signalling pathway
Parent terms: is a regulation of T cell receptor signaling pathway; is a negative regulation of antigen receptor-mediated signaling pathway
Regulates: negatively regulates T cell receptor signaling pathway
